Gene set: Plasma membrane receptor complex
Species: Homo sapiens
Database: Enrichr library Jensen COMPARTMENTS
Set type: proteins located in a subcellular compartment
Resource: http://compartments.jensenlab.org/

Genes (153):
GRIA3 GABBR2 ABHD6 TSPAN32 INSR CHRNB3 ITGAV DLG4 IL13RA1 ITGAX ITGB3 ACVR1B TLR6 IL6ST ACVR1 CHRNB1 ITGB8 CHRNA2 CHRNA5 APBB1IP CD3G RNF31 ITGA2B LYN SACM1L
IL6R SDCBP CD3D GRIA2 GRIA4 CNTFR CD79B CACNG2 SHISA6 OSMR ITGB7 NPNT ITGB4 KCNK1 OLFM3 SHISA9 GRIN1 CSF2RB CHRNB4 TRAF3 ITGAD ITGB2 TRAF6 STXBP5 ENG
CHRNA9 TRAT1 CNIH3 PTK2B HFE CHRNB2 HJV CD40 ITGA7 SHANK1 GRID2 HTRA2 TGFBR1 BMP2 IL12RB1 OLFM2 CACNG8 DIABLO TF GRIN2D ITGAM TLR1 CHRNA7 GRIN2A IRS1
VWC2L GABBR1 B2M IFNLR1 GRIN2C CHUK ITGA8 TOLLIP CHRNA4 DLG3 GRIN3B CHRND GRIA1 SYK ITGA9 CHRNA6 ITGB5 TRAF5 GRIK4 GRIN2B ITGB6 ITGAE ITGAL SKAP1 TFRC
BMPR1A IKBKB EPS8 CD8B CNIH2 ITGA3 ITGA2 VWC2 CD4 ITGB1 GRIK2 SHISA7 ITGA11 CD8A CHRNA10 GRIN3A IL6 CACNG3 CHRNG CHRNA3 CPT1C ABHD12 ACVR1C GRM1 NLGN1
TFR2 CD3E PTPN6 ITGA1 CHRNA1 GRIK5 ZAP70 IL10RB BMPR1B TGFBR2 IL23R CACNG5 TLR2 IRAK1 CACNG7 CACNG4 ITGA4 BIRC2 CD79A SHISA8 CHRNE TRAF2 ITGA6 ITGA5 ITGA10
IFNL1 CD247 PORCN
